Disease: Donnai-Barrow syndrome
Species: Rattus norvegicus
Database: Alliance of Genome Resources disease annotations
Description: A syndrome that is characterized by facial and ocular abnormalities, sensorineural hearing loss, agenesis of the corpus callosum, variable intellectual disability, and proteinuria that has material basis in homozygous or compound heterozygous mutation in the LDL receptor related protein 2 gene (LRP2) on chromosome 2q31.
Identifier: DOID:0090144
Synonyms: DBS-FOAR syndrome; diaphragmatic hernia, exomphalos, absent corpus callosum, hypertelorism, myopia, and sensorineural deafness; diaphragmatic hernia, exomphalos, absent corpus callosum, hypertelorism, myopia, sensorineural deafness, and proteinuria; diaphragmatic hernia-exomphalos-corpus callosum agenesis; diaphragmatic hernia-exomphalos-hypertelorism syndrome; diaphragmatic hernia-hypertelorism-myopia-deafness syndrome
Parent terms: is a autosomal recessive disease; is a sensorineural hearing loss; is a myopia; is a syndrome; is a congenital diaphragmatic hernia; is a renal tubular transport disease; is a proteinuria; is a Agenesis of Corpus Callosum
Evidence codes: IEA electronic annotation

Associated genes (1):
- Lrp2 (LDL receptor related protein 2): implicated via orthology, IEA based on LRP2 (Hsa), Lrp2 (Mmu)
